Organism: Xenopus laevis
Source: Alliance of Genome Resources disease annotations
Evidence codes: IEA electronic annotation

Associated genes (16):
- klhl24.S (kelch like family member 24 S homeolog): implicated via orthology, IEA based on KLHL24 (Hsa)
- trim63.S (tripartite motif containing 63 S homeolog): implicated via orthology, IEA based on TRIM63 (Hsa)
- tnnt2.L (troponin T2, cardiac type L homeolog): implicated via orthology, IEA based on TNNT2 (Hsa)
- trim63.L (tripartite motif containing 63 L homeolog): implicated via orthology, IEA based on TRIM63 (Hsa)
- corin.L (corin, serine peptidase L homeolog): implicated via orthology, IEA based on CORIN (Hsa)
- tpm1.S (tropomyosin 1 S homeolog): implicated via orthology, IEA based on TPM1 (Hsa)
- fhod3.L (formin-like 3 L homeolog): implicated via orthology, IEA based on FHOD3 (Hsa)
- myl2.L (myosin light chain 2 L homeolog): implicated via orthology, IEA based on MYL2 (Hsa)
- klhl24.L (kelch like family member 24 L homeolog): implicated via orthology, IEA based on KLHL24 (Hsa)
- corin.S (corin, serine peptidase S homeolog): implicated via orthology, IEA based on CORIN (Hsa)
- tpm1.L (tropomyosin 1 L homeolog): implicated via orthology, IEA based on TPM1 (Hsa)
- myl2.S (myosin light chain 2 S homeolog): implicated via orthology, IEA based on MYL2 (Hsa)
- mybpc3.L (myosin binding protein C3 L homeolog): implicated via orthology, IEA based on MYBPC3 (Hsa)
- mybpc3.S (myosin binding protein C3 S homeolog): implicated via orthology, IEA based on MYBPC3 (Hsa)
- myl9.L (myosin light chain 9 L homeolog): implicated via orthology, IEA based on MYL9 (Hsa)
- myl9.S (myosin light chain 9 S homeolog): implicated via orthology, IEA based on MYL9 (Hsa)

Further genes annotated to more specific terms (33):
cav3.2.S vcl.S flnc.L jph2.S tnni3.S tcap.L tcap.S pln.S myoz2.L pln.L actc1.L prkag2.S myh6.L nexn.S myl3.L cav3.2.L myo6.S myo6.L tnni3.L tnnc1.L csrp3.L tnnc1.S cav3.L actc1.S flnc.S
jph2.L alpk3.S alpk3.L nexn.L myh6.S prkag2.L myl3.S myoz2.S

Disease: familial hypertrophic cardiomyopathy
A hypertrophic cardiomyopathy that is characterized by thickening of the heart muscle and has material basis in autosomal dominant inheritance of one or more gene mutations.
Identifier: DOID:0080326
Synonyms: familial asymmetric septal hypertrophy; familial hypertrophic cardiomyopathies; familial ventricular hypertrophy; hereditary ventricular hypertrophies; hereditary ventricular hypertrophy; obstructive asymmetric septal hypertrophy
Parent terms: is a hypertrophic cardiomyopathy; is a genetic disease
Child terms with annotated genes: hypertrophic cardiomyopathy 27 (2); hypertrophic cardiomyopathy 1 (3); hypertrophic cardiomyopathy 2 (1); hypertrophic cardiomyopathy 3 (2); hypertrophic cardiomyopathy 4 (2); hypertrophic cardiomyopathy 6 (2); hypertrophic cardiomyopathy 7 (2); hypertrophic cardiomyopathy 8 (2); hypertrophic cardiomyopathy 10 (2); hypertrophic cardiomyopathy 11 (2); hypertrophic cardiomyopathy 12 (1); hypertrophic cardiomyopathy 13 (2); hypertrophic cardiomyopathy 14 (2); hypertrophic cardiomyopathy 15 (1); hypertrophic cardiomyopathy 16 (2); hypertrophic cardiomyopathy 17 (2); hypertrophic cardiomyopathy 18 (2); hypertrophic cardiomyopathy 20 (2); hypertrophic cardiomyopathy 26 (2); hypertrophic cardiomyopathy 25 (2); autosomal dominant nonsyndromic deafness 22 (2)
